Organism: Candida albicans SC5314
Source: Candida Genome Database phenotype annotations

Genes whose perturbation gives this phenotype (1):
- ALP1 (Alp1p): null, homozygous diploid, classical genetics PMID:21507960

Phenotype: utilization of sulfur source: decreased (cystine)
Parent terms: is a utilization of sulfur source: decreased
